Organism: Macaca mulatta
Source: Gene Ontology annotations
Aspect: molecular function
Evidence codes: IEA electronic annotation

Genes annotated directly (1):
- THAP4 (THAP domain containing 4): enables, IEA

GO term: peroxynitrite isomerase activity
Catalysis of the reaction: peroxynitrite = nitrate.
Identifier: GO:0062213
Parent terms: is a isomerase activity
